negative regulation of cell division
Arabidopsis thaliana, Gene Ontology annotations

Any process that stops, prevents, or reduces the frequency, rate or extent of cell division.

Identifier: GO:0051782
Synonyms: down regulation of cell division; down-regulation of cell division; downregulation of cell division
Parent terms: is a negative regulation of cellular process; is a regulation of cell division
Regulates: negatively regulates cell division
Aspect: biological process
Evidence codes: IMP mutant phenotype; ISS sequence or structural similarity

Genes annotated directly (8):
- AT1G47485 (carboxy-terminally encoded peptide protein): involved in, IMP PMID:18315543
- ATE2F2 (winged-helix DNA-binding transcription factor family protein): acts upstream of or within, IMP PMID:16920782
- CUC1 (NAC (No Apical Meristem) domain transcriptional regulator superfamily protein): acts upstream of or within, IMP PMID:17287247
- FMA (basic helix-loop-helix (bHLH) DNA-binding superfamily protein): acts upstream of or within, IMP PMID:17088607
- MYB56 (myb domain protein 56): acts upstream of or within, IMP PMID:24981610
- PHB3 (prohibitin 3): acts upstream of or within, IMP PMID:17883375
- SCI1 (splicing regulatory glutamine/lysine-rich-like protein): involved in, ISS
- UCN (Protein kinase superfamily protein): acts upstream of or within, IMP PMID:22927420
